Disease: Food Addiction
Species: Homo sapiens
Database: DisGeNET, all sources
UMLS: C4505163
Class: Mental or Behavioral Dysfunction

Score below 0.1, mostly text-mined (9):
- OPRM1 (opioid receptor mu 1)
- CLU (clusterin)
- DRD2 (dopamine receptor D2)
- LEP (leptin)
- LEPR (leptin receptor)
- MCL1 (MCL1 apoptosis regulator, BCL2 family member)
- OXTR (oxytocin receptor)
- GHS (Goldenhar syndrome)
- TIRAP (TIR domain containing adaptor protein)
